# twig

Organism: Homo sapiens
Source: Harmonizome dataset TISSUES Text-mining Tissue Protein Expression Evidence Scores
Set type: tissue
Association: protein-tissue associations from automated text-mining of biomedical literature
Measurement: association by text-mining

A small shoot or branch usually without its leaves. (BRENDA Tissue and Enzyme Source Ontology, BTO_0001411)

Genes (29):
- ABT1 (activator of basal transcription 1)
- BMP2K (BMP2 inducible kinase)
- ZMIZ1 (zinc finger MIZ-type containing 1)
- TMEM51 (transmembrane protein 51)
- NASP (nuclear autoantigenic sperm protein)
- EEF1A1P6 (eukaryotic translation elongation factor 1 alpha 1 pseudogene 6)
- PIAS2 (protein inhibitor of activated STAT 2)
- PDZD4 (PDZ domain containing 4)
- COLQ (collagen like tail subunit of asymmetric acetylcholinesterase)
- EEF1A1 (eukaryotic translation elongation factor 1 alpha 1)
- TCEA1 (transcription elongation factor A1)
- ST8SIA2 (ST8 alpha-N-acetyl-neuraminide alpha-2,8-sialyltransferase 2)
- TYR (tyrosinase)
- STAB2 (stabilin 2)
- SRPX2 (sushi repeat containing protein X-linked 2)
- XPC (XPC complex subunit, DNA damage recognition and repair factor)
- TRPM8 (transient receptor potential cation channel subfamily M member 8)
- MIXL1 (Mix paired-like homeobox)
- TRPA1 (transient receptor potential cation channel subfamily A member 1)
- PLA2G2D (phospholipase A2 group IID)
- NOTCH1 (notch receptor 1)
- MGAM (maltase-glucoamylase)
- F2 (coagulation factor II, thrombin)
- ATM (ATM serine/threonine kinase)
- ITGAL (integrin subunit alpha L)
- RBFOX3 (RNA binding fox-1 homolog 3)
- SLC2A1 (solute carrier family 2 member 1)
- TRPV1 (transient receptor potential cation channel subfamily V member 1)
- PGF (placental growth factor)
